HOXB13
Homo sapiens, miEAA, TransmiR Transcription factors precursor

microRNAs (67):
hsa-let-7c, hsa-mir-10396a, hsa-mir-10b, hsa-mir-12136, hsa-mir-1255b-2, hsa-mir-125b-2, hsa-mir-1273c, hsa-mir-1302-4, hsa-mir-148b, hsa-mir-196b, hsa-mir-26a-1, hsa-mir-2909, hsa-mir-30e, hsa-mir-3117, hsa-mir-3134, hsa-mir-3137, hsa-mir-3162, hsa-mir-3185, hsa-mir-3197, hsa-mir-3605, hsa-mir-3648-2, hsa-mir-370, hsa-mir-3926-1, hsa-mir-3940, hsa-mir-423,
hsa-mir-4256, hsa-mir-4258, hsa-mir-4269, hsa-mir-4422, hsa-mir-4436b-1, hsa-mir-4450, hsa-mir-4455, hsa-mir-4457, hsa-mir-4471, hsa-mir-4476, hsa-mir-4477a, hsa-mir-4485, hsa-mir-4540, hsa-mir-4668, hsa-mir-4678, hsa-mir-4714, hsa-mir-4748, hsa-mir-4761, hsa-mir-4796, hsa-mir-5009, hsa-mir-5087, hsa-mir-5094, hsa-mir-548ah, hsa-mir-568, hsa-mir-5698,
hsa-mir-603, hsa-mir-615, hsa-mir-632, hsa-mir-638, hsa-mir-6513, hsa-mir-6716, hsa-mir-6736, hsa-mir-6762, hsa-mir-6766, hsa-mir-6793, hsa-mir-6829, hsa-mir-6854, hsa-mir-7112, hsa-mir-7849, hsa-mir-8054, hsa-mir-8074, hsa-mir-99a
